Pathway: syndecan signaling pathway
Species: Rattus norvegicus
Database: Rat Genome Database Pathway Ontology annotations
Description: Syndecan family of proteoglycans appears to be involved in cell-adhesion, particularly cell-extracellular matrix (ECM) signaling and to integrate with the integrin pathway. They also appear to integrate directional cues important for neuronal migration, axon guidance and synapse formation.
Identifier: PW:0000659
Parent terms: is a cell-extracellular matrix signaling pathway; is a proteoglycan signaling pathway
Evidence codes: ISO sequence orthology

Genes annotated directly: ISO from PID (108):
Col9a2, Mc4r, Rasa1, Ppib, Col4a5, Psen1, Ptn, Sdc2, Hgf, Sdc3, Col11a1, Gipc1, Col15a1, Actn1, Ncan, Col1a1, Aph1b, Fzd7, Rhoa, Col17a1, Thbs1, Mmp7, Ephb2, Col4a3, Kng1,
Mmp2, Plg, Prkcd, Tnfrsf13b, Cxcl12, Itga5, Nudt16l1, Col6a3, Col6a1, Adam12, Col10a1, Col8a1, Mapk3, Itga2, Met, Col13a1, Col4a4, Col14a1, Rac1, Col9a3, Casp3, Mapk8, Psenen, Rack1, Csf2,
Nf1, Sdcbp, Cask, Pomc, Lama5, Mmp1, Cttn, Epb41, Col4a1, Col9a1, Hpse, Ccl5, Kng2, Tfpi, Ncstn, Col5a1, Hras, Prkca, F2, Cxcr4, Bsg, Col8a2, Lama1, Ezr, Fyn,
Fgf6, Aph1a, Col16a1, Prkaca, Col12a1, Col4a6, Dnm2, Fgfr1, Mapk1, Col5a2, Src, Fgf2, Trappc4, Agrp, Cdk15, Itgb1, Egfr, Tgfb1, Tnc, Col6a2, Col7a1, Fn1, Mmp9, Col3a1, Sdc1,
Mdk, Sdc4, Bax, Col11a2, Col1a2, Col2a1, Cav2, Lama3
